Organism: Homo sapiens
Source: Enrichr library Rare Diseases AutoRIF Gene Lists
Set type: genes associated with a disease
Resource: https://amp.pharm.mssm.edu/geneshot/

Genes (104):
- ABCG2 (ATP binding cassette subfamily G member 2 (JR blood group))
- AHR (aryl hydrocarbon receptor)
- ANG (angiogenin)
- ANO1 (anoctamin 1)
- APC (APC regulator of Wnt signaling pathway)
- ARC (activity regulated cytoskeleton associated protein)
- ATM (ATM serine/threonine kinase)
- BAD (BCL2 associated agonist of cell death)
- BAX (BCL2 associated X, apoptosis regulator)
- BCL2 (BCL2 apoptosis regulator)
- BMI1 (BMI1 proto-oncogene, polycomb ring finger)
- BRAF (B-Raf proto-oncogene, serine/threonine kinase)
- BRCA1 (BRCA1 DNA repair associated)
- CA9 (carbonic anhydrase 9)
- CASP3 (caspase 3)
- CASP8 (caspase 8)
- CCK (cholecystokinin)
- CCL2 (C-C motif chemokine ligand 2)
- CCND1 (cyclin D1)
- CD163 (CD163 molecule)
- CD274 (CD274 molecule)
- CD34 (CD34 molecule)
- CD4 (CD4 molecule)
- CD44 (CD44 molecule (IN blood group))
- CD68 (CD68 molecule)
- CDH1 (cadherin 1)
- CDK4 (cyclin dependent kinase 4)
- CDKN1A (cyclin dependent kinase inhibitor 1A)
- CDKN1B (cyclin dependent kinase inhibitor 1B)
- CDKN2A (cyclin dependent kinase inhibitor 2A)
- CHIA (chitinase acidic)
- CRP (C-reactive protein)
- CTLA4 (cytotoxic T-lymphocyte associated protein 4)
- CTNNB1 (catenin beta 1)
- CXCL12 (C-X-C motif chemokine ligand 12)
- CXCR4 (C-X-C motif chemokine receptor 4)
- EGF (epidermal growth factor)
- EGFR (epidermal growth factor receptor)
- EPCAM (epithelial cell adhesion molecule)
- ERBB2 (erb-b2 receptor tyrosine kinase 2)
- ERBB3 (erb-b2 receptor tyrosine kinase 3)
- ERCC1 (ERCC excision repair 1, endonuclease non-catalytic subunit)
- EZH2 (enhancer of zeste 2 polycomb repressive complex 2 subunit)
- FAS (Fas cell surface death receptor)
- FAT1 (FAT atypical cadherin 1)
- FGFR1 (fibroblast growth factor receptor 1)
- FGFR3 (fibroblast growth factor receptor 3)
- FOXP3 (forkhead box P3)
- GAL (galanin and GMAP prepropeptide)
- GAN (gigaxonin)
- GPI (glucose-6-phosphate isomerase)
- HGF (hepatocyte growth factor)
- HIF1A (hypoxia inducible factor 1 subunit alpha)
- HP (haptoglobin)
- HRAS (HRas proto-oncogene, GTPase)
- IGF1R (insulin like growth factor 1 receptor)
- IL6 (interleukin 6)
- JAK2 (Janus kinase 2)
- KIT (KIT proto-oncogene, receptor tyrosine kinase)
- KRAS (KRas proto-oncogene, GTPase)
- MDM2 (MDM2 proto-oncogene)
- MKI67 (marker of proliferation Ki-67)
- MMP2 (matrix metallopeptidase 2)
- MMP9 (matrix metallopeptidase 9)
- MSC (musculin)
- MTOR (mechanistic target of rapamycin kinase)
- MVD (mevalonate diphosphate decarboxylase)
- MYC (MYC proto-oncogene, bHLH transcription factor)
- NANOG (Nanog homeobox)
- NFE2L2 (NFE2 like bZIP transcription factor 2)
- NODAL (nodal growth differentiation factor)
- NOTCH1 (notch receptor 1)
- OSCAR (osteoclast associated Ig-like receptor)
- PCNA (proliferating cell nuclear antigen)
- PDCD1 (programmed cell death 1)
- PDPN (podoplanin)
- PIK3CA (phosphatidylinositol-4,5-bisphosphate 3-kinase catalytic subunit alpha)
- POLE (DNA polymerase epsilon, catalytic subunit)
- POR (cytochrome p450 oxidoreductase)
- POU5F1 (POU class 5 homeobox 1)
- PTEN (phosphatase and tensin homolog)
- PTGS2 (prostaglandin-endoperoxide synthase 2)
- RAD51 (RAD51 recombinase)
- RB1 (RB transcriptional corepressor 1)
- RELA (RELA proto-oncogene, NF-kB subunit)
- REN (renin)
- RHO (rhodopsin)
- SLN (sarcolipin)
- SOX2 (SRY-box transcription factor 2)
- SRC (SRC proto-oncogene, non-receptor tyrosine kinase)
- SRI (sorcin)
- STAT1 (signal transducer and activator of transcription 1)
- STAT3 (signal transducer and activator of transcription 3)
- TCF3 (transcription factor 3)
- TERT (telomerase reverse transcriptase)
- TGFB1 (transforming growth factor beta 1)
- TLE5 (TLE family member 5, transcriptional modulator)
- TNF (tumor necrosis factor)
- TP53 (tumor protein p53)
- TP63 (tumor protein p63)
- TWIST1 (twist family bHLH transcription factor 1)
- VEGFA (vascular endothelial growth factor A)
- VIP (vasoactive intestinal peptide)
- WEE1 (WEE1 G2 checkpoint kinase)

Gene set: Squamous cell carcinoma of the head and neck
